# regulation of nucleotide-excision repair

Organism: Rattus norvegicus
Source: Gene Ontology annotations
Aspect: biological process
Evidence codes: ISO sequence orthology; ISS sequence or structural similarity

Any process that modulates the frequency, rate or extent of nucleotide-excision repair.

Genes annotated directly (6):
- Cul4a (cullin 4A): acts upstream of or within, ISO
- Crebbp (CREB binding lysine acetyltransferase): involved in, ISO
- Kat7 (lysine acetyltransferase 7): involved in, ISS; ISO
- Ep300 (EP300 lysine acetyltransferase): involved in, ISO
- Hmgb1 (high mobility group box 1): involved in, ISO
- Rad52 (RAD52 DNA repair protein): acts upstream of or within, ISO

Further genes annotated to more specific terms (1):
Ercc8

Identifier: GO:2000819
Synonyms: regulation of NER; regulation of pyrimidine-dimer repair, DNA damage excision
Parent terms: is a regulation of DNA repair
Regulates: regulates nucleotide-excision repair
Child terms with annotated genes: regulation of transcription-coupled nucleotide-excision repair (1)
